type 1 angiotensin receptor binding
Canis lupus familiaris, Gene Ontology annotations

Binding to a type 1 angiotensin receptor.

Identifier: GO:0031702
Synonyms: AT1 receptor binding
Parent terms: is a angiotensin receptor binding
Aspect: molecular function
Evidence codes: IEA electronic annotation

Genes annotated directly (1):
- AGT (angiotensinogen): enables, IEA
